Organism: Bos taurus
Source: Gene Ontology annotations
Aspect: biological process
Evidence codes: IEA electronic annotation

Genes annotated directly (1):
- TKT (transketolase): involved in, IEA

Further genes annotated to more specific terms (6):
- PCK1 (phosphoenolpyruvate carboxykinase 1)
- SLC25A10 (solute carrier family 25 member 10)
- RPIA (ribose 5-phosphate isomerase A)
- TALDO1 (transaldolase 1)
- SHPK (sedoheptulokinase)
- TPI1 (triosephosphate isomerase 1)

GO term: glyceraldehyde-3-phosphate metabolic process
The chemical reactions and pathways involving glyceraldehyde-3-phosphate, an important intermediate in glycolysis.
Identifier: GO:0019682
Synonyms: glyceraldehyde 3-phosphate metabolic process; glyceraldehyde 3-phosphate metabolism; glyceraldehyde-3-phosphate metabolism
Parent terms: is a aldehyde metabolic process; is a organophosphate metabolic process; is a carbohydrate derivative metabolic process
Child terms with annotated genes: pentose-phosphate shunt, non-oxidative branch (4); glyceraldehyde-3-phosphate biosynthetic process (3)
